Organism: Xenopus laevis
Source: Gene Ontology annotations
Aspect: molecular function
Evidence codes: IEA electronic annotation

Genes annotated directly (1):
- agxt2.L (alanine--glyoxylate aminotransferase 2 L homeolog): enables, IEA

GO term: beta-alanine:pyruvate transaminase activity
Catalysis of the reaction: L-alanine + 3-oxopropanoate = beta-alanine + pyruvate.
Identifier: GO:0016223
Synonyms: beta-alanine-pyruvate aminotransferase activity
Parent terms: is a amino acid transaminase activity
